# Rrp6

Organism: Drosophila melanogaster
Source: TFLink, small- and large-scale evidence

Targets (116):
Arl4 stg1 Sep4-RG Cdc37 CG7871 Tep4 Dyrk3 CG14225-RA CG17764 Cdc7 CG1637 fab1 Cpsf160 CG13506 CG3777 0670 CG31998 CG3793 CG1529 dlt Rnf11 Ggt-1 Zyx PMCA Thd1-RA
CG11076 GstS1 CG33981 mad2 Nprl3 MCTS1 CG32554 pigs sd Lamtor5 myo Gli Vha55 insb Moe CG11138-RC CG8034 IntS4 Septin4 CG5004 Mip TepIV-RA apolpp RpS26 fuss
mRpS11 alpha-Spec et rdgA ND-49 lgs CG8043 Pits Hcf Ns1 Pdp Pur-alpha CG34386 Asx Rab39 RpL8 ey CG11093-RA CG2701 beta4GalNAcTA CG11360 CG42544 msn CG12730 pan
endos IntS6 CG3226 CaMKII Cad86C CG2712 tlk-RC ush Tdg CG32782-RC CG12057 Zip102B ATPsynbeta rux OXA1L ovo Cadps CG5346 stg1-RA Muc12Ea CG14837-RC Tlk Cyp4g15 ttm50 CG14837
fs(1)Yb Ldsdh1 Adck5 ATPCL Pdk1 PIP4K e(r) CG31998-RA Abd-B Trxr1 Ephrin CG12115 upSET ewg wls nod
